Transcription factor: ZNF777 (zinc finger protein 777)
Species: Homo sapiens
Database: ChEA3 tissue library, endocrine glands
Content: genes co-expressed with the factor in samples of this tissue

Co-expressed genes (300):
CIZ1, DDX54, PRKCSH, SSRP1, ZNF653, GTF2F1, PPP6R1, ANXA11, DDX23, DHRS13, TAB1, NELFB, KEAP1, CCDC61, RNPEP, CEP131, CCAR2, DDRGK1, TBL3, PRRG2, SMARCA4, IFT54, ZNF575, ZDHHC1, HNRNPUL2-BSCL2,
BLVRA, HIRIP3, KRABD3, SAFB, TMEM54, PRCC, EIF4G1, CLPTM1L, SCAF1, CSNK1G2, PKP3, FCF1P2, ABL1, STK25, SH3BP5L, ZDHHC7, FKBP8, NPM2, ATP13A1, TOP1MT, PARD6A, DAZAP1, DBN1, REXO4, MAP7D1,
U2AF2, C11orf52, CNOT3, C19orf73, TLE5, VASP, NRGN, CAPZB, TDRD7, CAPNS1, CRYZ, GIT1, SHKBP1, ZNF30, PHGDH, SH3GL1, RPS16, TRIM28, SH2D4A, EFNA3, CCDC92, ADAM15, NFIC, CBLC, PPP1R26,
LRRC45, FOXP4, PPM1M, PCGF2, CASC3, POLRMT, PES1, ZMYND15, MBD2, ITPK1, FLII, ZNF784, MARK4, UBE2M, GNB2, SCRIB, FUS, NAA80, STS, CHD3, MEN1, PRRC2A, NDST2, CHRAC1, EEFSEC,
ANP32B, PPP1R12C, CCDC9, PTTG1IP, RIBC1, HMCES, TRIM26, MIR1199, ZNF768, RAB11FIP3, PRKAR1B, PTPRA, TRIM8, AGPAT1, SORBS3, TRIM47, SMC1A, ZNF513, RNF167, RBM11, PRR12, VAV2, PRPF6, ZFPM1, CNOT12,
HNRNPAB, FIP1L1, CPLANE2, DDX41, NARS1, LMTK3, DCTN1, RP13-608F4.5, PIGO, CDIPT, MYO1C, SF3B2, RNF187, CTNNBL1, SNPH, CCDC47, GORASP2, DYNC2I2, ILDR1, FZD2, VANGL2, MMP17, CLEC5A, PGD, RTF2,
PEX14, TNFSF12, DBNDD2, MAPKAP1, NECTIN2, VARS1, NRG2, RPA1, PKN3, LMF2, RGS14, NAGA, BCAR1, FUBP3, CATSPER3, KLHDC9, UBTF, AXIN1, SHB, MAST2, CPTP, CAST, SRRT, SZRD1, ARF3,
GRIK5, MACROH2A1, CCDC102A, WDR1, TRADD, AARS1, GABRD, CAPG, P3H3, PPP1R11, SDF4, RFXAP, CANT1, TSEN34, GLS2, CENPB, RP11-343C2.11, CMTR1, MYH15, KIF1C, RAP1A, ZNF865, MCIDAS, CCDC124, TEX261,
HRAS, ADORA1, MAGEE1, ATP6V0C, N4BP3, SGTA, ACTR1A, VPS37D, ABHD8, INO80B, AGPAT2, ARHGEF16, DND1P1, TMEM129, PLEKHA4, HDGF, DIAPH1, DRC10, SAE1, ARMC7, MARS1, PSMD3, WBP2, TFCP2, GOLGA5,
RABL6, PTPA, RAB5B, NUCKS1, MINK1, MAPRE3, RRP36, CDK16, FAM120A, F8A1, SLC35D2, VPS26B, RP11-443P15.2, FIZ1, LIG1, BFSP1, MAP4, ODAM, ALKBH2, RAD23A, SELENOV, TECTA, NDST1, PDE4A, DPF3,
CSDE1, CBX1, MLLT1, ARPC5L, METTL13, AC002310.11, PERP, LRRC20, RASGEF1C, RAPGEFL1, PCYT2, THOP1, CACNG6, ZNF775, ACTR1B, SLC25A23, ARHGDIA, C9orf43, SACK1H, HNRNPD, CRB3, TRAPPC1, TAF15, AP2M1, NLRX1,
RTKN, LAS1L, TSSK5P, RPS6KA1, GPSM1, CAP2, AAMP, PIP5K1C, FTSJ3, PSME3, SEPTIN9, RAD21L1, LINGO1, MEF2D, ACTN4, EIF2AK1, UBA1, UCK1, LRRC23, RCAN2, OR7E14P, LZTS1, RP1-130H16.18, SMARCD1, STUB1
